Organism: Homo sapiens
Source: Gene Ontology annotations
Aspect: biological process
Evidence codes: IBA biological aspect of ancestor; IDA direct assay; IEA electronic annotation; IMP mutant phenotype; ISS sequence or structural similarity

Genes annotated directly (15):
- DUSP1 (dual specificity phosphatase 1): involved in, IMP (has input CCL2; occurs in monocyte) PMID:22991462
- RIPOR2 (RHO family interacting cell polarization regulator 2): involved in, IDA PMID:23241886
- OXSR1 (oxidative stress responsive kinase 1): involved in, IMP (occurs in T cell; has input CXCL12) PMID:27400149; IEA
- FOXC1 (forkhead box C1): involved in, ISS; IEA
- RHOA (ras homolog family member A): involved in, IMP PMID:23241886
- SH2B3 (SH2B adaptor protein 3): acts upstream of or within negative effect, ISS (has input UniProtKB:P40226)
- SLC12A2 (solute carrier family 12 member 2): involved in, IMP (occurs in T cell; has input CXCL12) PMID:27400149
- DOCK8 (dedicator of cytokinesis 8): involved in, IMP PMID:28028151
- WNK1 (WNK lysine deficient protein kinase 1): involved in, IMP (occurs in T cell; has input CXCL12) PMID:27400149; IEA
- STK39 (serine/threonine kinase 39): involved in, IMP (occurs in T cell; has input CXCL12) PMID:27400149
- LRCH1 (leucine rich repeats and calponin homology domain containing 1): involved in, IMP PMID:28028151; IBA
- RIPOR1 (RHO family interacting cell polarization regulator 1): involved in, IMP PMID:25588844
- ZC3H12A (zinc finger CCCH-type containing 12A): involved in, IDA PMID:18364357; IEA
- CCL21 (C-C motif chemokine ligand 21): involved in, ISS (occurs in T cell; has input CCL21)
- CXCL12 (C-X-C motif chemokine ligand 12): involved in, IMP (occurs in T cell; has input CXCL12) PMID:27400149

Further genes annotated to more specific terms (77):
- TTC1 (tetratricopeptide repeat domain 1)
- CCR5 (C-C motif chemokine receptor 5)
- MAS1 (MAS1 proto-oncogene, G protein-coupled receptor)
- CXCL17 (C-X-C motif chemokine ligand 17)
- MPL (MPL proto-oncogene, thrombopoietin receptor)
- ACKR4 (atypical chemokine receptor 4)
- GPR35 (G protein-coupled receptor 35)
- CCL3L1 (C-C motif chemokine ligand 3 like 1)
- CXCL6 (C-X-C motif chemokine ligand 6)
- CX3CL1 (C-X3-C motif chemokine ligand 1)
- XCL2 (X-C motif chemokine ligand 2)
- RBM15 (RNA binding motif protein 15)
- CCL19 (C-C motif chemokine ligand 19)
- CCL8 (C-C motif chemokine ligand 8)
- CCR4 (C-C motif chemokine receptor 4)
- TREM2 (triggering receptor expressed on myeloid cells 2)
- CCL13 (C-C motif chemokine ligand 13)
- CXCR5 (C-X-C motif chemokine receptor 5)
- CXCR2 (C-X-C motif chemokine receptor 2)
- CCL4L1 (C-C motif chemokine ligand 4 like 1)
- CMKLR1 (chemerin chemokine-like receptor 1)
- CCL14 (C-C motif chemokine ligand 14)
- GPR75 (G protein-coupled receptor 75)
- CCL18 (C-C motif chemokine ligand 18)
- CCL22 (C-C motif chemokine ligand 22)
- TFF2 (trefoil factor 2)
- CCL1 (C-C motif chemokine ligand 1)
- ARRB2 (arrestin beta 2)
- ACKR3 (atypical chemokine receptor 3)
- STAT5A (signal transducer and activator of transcription 5A)
- MRGPRX2 (MAS related GPR family member X2)
- CCR1 (C-C motif chemokine receptor 1)
- CXCL13 (C-X-C motif chemokine ligand 13)
- THPO (thrombopoietin)
- CCR9 (C-C motif chemokine receptor 9)
- CCR3 (C-C motif chemokine receptor 3)
- CCR2 (C-C motif chemokine receptor 2)
- CCR8 (C-C motif chemokine receptor 8)
- GNAI1 (G protein subunit alpha i1)
- CCL4 (C-C motif chemokine ligand 4)
- WBP1L (WW domain binding protein 1 like)
- CCL25 (C-C motif chemokine ligand 25)
- CXCL11 (C-X-C motif chemokine ligand 11)
- CXCR6 (C-X-C motif chemokine receptor 6)
- CCL24 (C-C motif chemokine ligand 24)
- CCL2 (C-C motif chemokine ligand 2)
- CCL26 (C-C motif chemokine ligand 26)
- JAK2 (Janus kinase 2)
- XCL1 (X-C motif chemokine ligand 1)
- CCRL2 (C-C motif chemokine receptor like 2)
- CXCR3 (C-X-C motif chemokine receptor 3)
- CCL23 (C-C motif chemokine ligand 23)
- LYN (LYN proto-oncogene, Src family tyrosine kinase)
- ACKR2 (atypical chemokine receptor 2)
- GPR25 (G protein-coupled receptor 25)
- CIB1 (calcium and integrin binding 1)
- GPR17 (G protein-coupled receptor 17)
- CCL3 (C-C motif chemokine ligand 3)
- CCL16 (C-C motif chemokine ligand 16)
- MRGPRX1 (MAS related GPR family member X1)
- PTK2B (protein tyrosine kinase 2 beta)
- ACKR1 (atypical chemokine receptor 1 (Duffy blood group))
- CXCL9 (C-X-C motif chemokine ligand 9)
- CXCR4 (C-X-C motif chemokine receptor 4)
- CCL15 (C-C motif chemokine ligand 15)
- ENTREP1 (endosomal transmembrane epsin interactor 1)
- CXCL10 (C-X-C motif chemokine ligand 10)
- CCL5 (C-C motif chemokine ligand 5)
- CCR7 (C-C motif chemokine receptor 7)
- XCR1 (X-C motif chemokine receptor 1)
- CCR6 (C-C motif chemokine receptor 6)
- CCL7 (C-C motif chemokine ligand 7)
- CX3CR1 (C-X3-C motif chemokine receptor 1)
- CXCR1 (C-X-C motif chemokine receptor 1)
- CCL11 (C-C motif chemokine ligand 11)
- MAPK1 (mitogen-activated protein kinase 1)
- CCR10 (C-C motif chemokine receptor 10)

GO term: cellular response to chemokine
Any process that results in a change in state or activity of a cell (in terms of movement, secretion, enzyme production, gene expression, etc.) as a result of a chemokine stimulus.
Identifier: GO:1990869
Parent terms: is a cellular response to cytokine stimulus; is a response to chemokine
Child terms with annotated genes: chemokine-mediated signaling pathway (84)
